# MIR181A2HG

Organism: Homo sapiens
Source: miEAA, NPInter mature

microRNAs (24):
hsa-miR-302a-3p hsa-miR-373-3p hsa-miR-520a-5p hsa-miR-519d-3p hsa-miR-520e-3p hsa-miR-520d-5p hsa-miR-18a-3p hsa-miR-10b-3p hsa-miR-186-3p hsa-miR-20b-3p hsa-miR-526b-3p hsa-miR-18b-5p hsa-miR-372-3p hsa-miR-520c-3p hsa-miR-302b-3p hsa-miR-378h hsa-miR-520b-3p hsa-miR-196b-3p hsa-miR-302d-3p hsa-miR-93-3p hsa-miR-106a-3p hsa-miR-302e hsa-miR-106b-3p hsa-miR-520f-3p
